Organism: Homo sapiens
Source: ENCORI (starBase), predicted sites supported by Argonaute CLIP-seq

Targets (2545):
ANKS1A, SCN9A, NISCH, CHIC1, RRAGA, BRWD3, ERGIC1, RCOR1, PLCXD2, PDCD2L, RAB6A, TMEM9, RNF4, ANKRD13C, PAK3, CDH13, AGGF1, ATF2, CACUL1, ZMYM4, GSTCD, SASS6, SIN3A, AC098850.3, EGR1,
MARCKS, TSPAN13, ZNF516, FBXL7, SLC30A1, HS2ST1, RNF7, ABRACL, MOCS2, PCNP, PEX5, BRMS1L, CRTC3, MTMR12, PLXNC1, DIP2B, B2M, SRP9, NLK, DDX3Y, PTPRJ, TMX3, DLC1, PTP4A2, DEK,
N4BP2L2, TRPM7, AC005192.1, CBFB, MTMR4, CTDSPL2, RYBP, GAP43, SHTN1, GDA, SS18L1, RMI2, CFL2, NID1, VKORC1L1, IRX5, AGPAT5, ANXA5, AXL, SMC5, CREBRF, API5, CNEP1R1, PREP, TBL1XR1,
MYO6, CSTF2T, CXADR, ADNP2, SALL1, MAGI2, EIF4A2, HP1BP3, ARID1A, FMR1, ZNF33B, EFNB2, TAB2, ANTXR2, CAMTA1, ZNF638, CHD6, AMMECR1L, SUN1, MTAP, EMCN, TRIM33, SLC37A3, LCP1, RRM1,
BLCAP, ZNF197, NRAS, RP2, IKZF2, ARHGEF7, RORA, PAPOLG, UNC5C, APPL1, PIEZO1, NPTN, EEF1E1, MBNL3, ACVR1B, MCFD2, RAP2C, METAP1, SLC7A6, DHX15, ZBTB34, TFCP2, HPS5, TACC1, SPDL1,
RNF103, PLAC8, GATM, DNAJB1, PPID, HEG1, AL391628.1, GDAP2, DOCK10, PTPRT, PUM1, KCTD2, LPAR3, CREBZF, AL353671.1, CMTM4, RAD1, HYCC1, POGZ, MEF2C, RPA2, MAP3K1, TBC1D8, LRRTM4, KCNMA1,
ZBTB20, TAGLN3, PRTG, ACVR1C, FAP, KMT2C, NOX4, ELK3, RAB3GAP2, PPP2R2C, PI15, ZNF770, TMEM255A, SF3B1, MDM4, PURG, LSM5, PCYOX1, ARAF, TPD52L2, TBC1D10B, MTERF1, KDSR, ZNF365, PARM1,
KLHL42, ATP13A3, TCAIM, C6orf120, TCF7L2, JAZF1, CCDC88C, CHP1, SAMD4A, RBM18, SUB1, TFRC, COL12A1, RBM39, SLC38A2, C9orf72, SMIM8, NUDT16, SLC2A3, HHIP, KBTBD11-OT1, PSMD10, BCL10, SEPTIN8, DOCK4,
FAM117A, GUCY1A2, CSNK1A1, MPHOSPH6, ERG, RMND5A, FRMPD4, TET3, LMO4, PRRG1, PI4K2B, PPP1R14C, STAM2, CLDN12, C1orf52, RUBCNL, ARHGAP18, BBS10, MAPK6, EIF1, CDH8, RRAS2, ZBTB41, PRPF18, SLC30A10,
WTAP, ZNF280B, UTRN, PDCD4, FRS2, ALDH1B1, DTX4, CDIN1, NOLC1, ZNF264, DR1, PIAS1, LDLRAD4, TTBK2, FNIP1, MINPP1, RSRC2, KBTBD8, SENP5, COX11, STC1, SLAIN2, LNPEP, TMEM263, RNF220,
MTMR6, FAM76B, CEP83, BX470111.1, GRIK2, MGAT5, PIK3CB, HMGXB4, SCP2, OSTM1, RNF38, CAMK1, MAPK1, GBA2, OSBPL6, SLC16A2, GATA2, HGD, MAN1A1, HMGB2, ITPRIPL2, FGF5, MYT1L, EFR3A, GPAM,
BCLAF3, RNF19A, NFAT5, EPAS1, CCAR2, TCEAL4, FBXL5, RBMX, UBAC2, KLHL8, NEXMIF, GLCCI1, PLCXD3, NLGN1, PEX5L, TBC1D9, UBQLN1, KIF5C, CREB5, MLXIP, PLPP3, SIRPA, LPL, SLC30A4, LONRF1,
GSK3B, ZNF608, LTN1, PIP4K2A, FMNL2, ERMP1, SMCHD1, TTL, FDFT1, NNT, GABARAP, RAB9A, LSM4, DLG5, CBX3, BCL11A, ZFP62, RO60, LPGAT1, MEGF9, AGPS, SPTLC1, SEH1L, CDS1, NOS3,
NFIB, MARK1, NRCAM, MRFAP1L1, SUMO2, PDIA4, CSPP1, ELAVL1, CGGBP1, ANXA1, KATNAL1, CCR6, TMCC3, GOLPH3L, AFDN, WNK1, MARCHF6, NIPA1, VBP1, NT5C2, PBRM1, AGRN, SLC25A17, IER3IP1, BNIP3L,
PARG, MATR3, P3H4, PCGF5, ANKS1B, SLC4A4, SV2A, SNX16, HMGCR, AL445524.2, PPP6C, CMC4, CEP55, TBL1X, RAB11A, UBXN4, CCNC, KANK1, ASAP2, MCM10, LARP4B, ZNF121, CSNK1D, CPEB2, SMC3,
COBLL1, ENTREP3, C2orf69, USP14, RAB3GAP1, NR3C1, FNBP1, RIMOC1, TRIM59, DOCK9, SEPTIN10, PTPN13, STXBP6, ERCC3, ANK2, SCAF8, EGR2, NSUN4, ITCH, C21orf91, AAK1, PSD3, TRAPPC10, RAB3IP, CDK19,
MET, WRNIP1, NAA40, GNG12, SIAH2, PURB, EIF4EBP2, EEIG2, OTUD3, NSMAF, ARID3B, BCLAF1, MRPL42, GNB4, MARK2, GCLC, PWWP2A, ATL2, NOVA1, TWSG1, ZNF704, DYNLT3, HNRNPA2B1, RASSF8, TAF3,
TNS3, SRSF9, DCP1A, ATMIN, ATF6, UBE2A, GRIN2A, PTPDC1, AC068547.1, FCGR2B, TMCC1, KCNJ11, YIPF1, ARF6, RBM8A, GOLT1B, KAT6A, STAG2, CHSY1, FAM171A1, TNS1, SERPINB9, ZNF532, SEC14L1, PLA2G12A,
NXPE3, IFI16, RPL23, HGSNAT, MTHFD1L, COMMD2, ATP2B1, PROX1, GOT2, NDUFB5, MSANTD4, PFKFB4, BAG2, POT1, SAMD9L, STK26, CYB5R4, SMAD7, ENAH, MOB1B, MCC, SERPINI1, CCP110, TLCD4-RWDD3, ELOVL6,
KPNB1, PPP2R2A, DCUN1D4, UGCG, MIA3, GPM6B, CAV2, ZFTA, TBC1D4, G3BP1, NFE2L1, PDE5A, ACSL3, PIK3R1, CMAS, ATF7IP, HHEX, TRIM25, BAZ1A, ABHD10, RIC1, F2RL1, UBA2, PLCB1, ARV1,
INPP4A, SETD1A, EDEM1, COLEC12, AMOTL1, CTNNA1, EIF5, NRXN3, KIF21A, ARMC8, C2orf42, WDR82, LTBP2, ADAMTS9, LHFPL2, GNE, KMT2E, ALDH9A1, GK5, CERK, GFPT1, ARK2N, REEP1, STK38L, GPCPD1,
AC118553.2, PTPRE, RAB8B, PKDCC, GDI2, CCNA1, MTARC2, ASB1, GIGYF1, NRN1, KITLG, KLHL9, MTCL2, PCNX4, PTPRD, RACGAP1, NF1, C1D, HEATR1, ARLN, SLC35G2, MTCH2, ARRDC3, CENPE, ROBO1,
NR6A1, SLC31A2, FAM8A1, ADAM9, ANKRD50, TMEM138, TUBD1, NAB1, SLC23A2, HNRNPK, HSPA2, MYCBP2, ZNF124, DZIP3, CMPK1, AK3, SLK, VAV3, TTLL7, PITPNA, RRS1, NCOA7, B4GALT1, FOXB1, CACNB2,
EVI5, CSDE1, HERPUD2, DLG1, CAPZA2, PRKACB, CAB39, ZIC2, USP38, SPTBN1, CIAO1, RAB21, SMU1, IFIT1, TIMM8B, EIF2AK4, LYSMD3, CDYL2, EIF1AX, PLSCR1, PRR15, SAMSN1, AC120057.2, MS4A1, MAP3K5,
USP25, IFIT2, SCG2, SCARB2, WDR43, CCND2, INIP, PGM3, CCDC6, CDC50A, BAZ2A, ONECUT2, BCL11B, SRSF8, KLHL15, PAX9, DICER1, USP3, PEG3, EIF4G3, SDF2, ATXN7L3, MKLN1, COL4A2, ZNF236,
KIF2A, CENPQ, ITGAV, CCDC14, BOD1L1, HDGF, DDHD2, BCAT1, HERC3, AZIN1, ATP11C, SSX2IP, SLC35A5, ARHGEF3, DLD, CDKN2AIP, THBS1, SMAD4, MYCN, HAPSTR1, ARHGAP26, PPARGC1B, RHEBL1, PEG10, C5,
CHML, FAM3C, IFRD1, GRM5, PTPN9, MAP4K3, PDLIM5, TNRC6B, GPATCH2L, ANKRD17, MSI2, LMBRD2, TEK, SYNE1, TIA1, SMAD5, DPP10, AMFR, ZNF367, NAA20, CRCP, RAB11FIP2, HMGCS1, ARL15, TLE5,
ATOSA, UBB, MYRF, MYC, PHF11, RAP2B, NPM1, AMN1, ILF2, PPP3CB, EFNA1, ASCC3, ARL4A, AKAP11, CAND1, CADM1, ZCCHC2, EHF, ETAA1, NBL1, SCLT1, DCAF7, ATF1, MAF, KDM5A,
SKP1, UBE2N, ODF2L, ST6GALNAC3, AP001273.2, SATB1, AQR, ETS1, TOR1A, TMBIM6, CLTC, NCKIPSD, TCP1, MATN3, RAP2A, LTAP1, ZNF655, FLAD1, SMARCAD1, TCTN3, CREBL2, AP1AR, RNPC3, RASA1, SMG1,
MAP2, EIF4E, FGFR2, CAPZA1, TSN, SON, DERPC, TIMP3, ATG12, TARDBP, PPP1R12A, NDC1, SRP72, RFX6, MINDY2, GALNT4, UBP1, PFDN2, FAM199X, PCDHA3, ZFHX3, ZNF800, TAF9B, HLF, ZNF35,
ARSJ, INPP1, XPO1, AKAP12, PODXL, MIS12, PABPC1, PRDX3, PYURF, GPR107, ADAMTS5, SIKE1, ARHGAP29, SETX, ARFGEF3, FBXO11, ZNRF3, RRP1B, FAM135A, DENND6A, BUB3, B3GLCT, ZNF480, MAP1B, RNF2,
BTN2A1, SLC7A1, ESRP2, ZNF318, KLF7, DTNA, HACD3, BID, MRTFB, PEBP1, ZBTB44, PRP4K, KLHL12, MAT2B, RWDD3, LRATD2, MTA1, CNOT2, AK5, ZHX1, SPRED1, SLC7A2, GOLGA8A, TIAL1, CALM3,
SF1, MEAF6, SLC30A7, NPR3, STRN, CCL22, ZNF703, REST, SGMS1, SLC71A1, FNDC3B, SLMAP, PPP4R3B, ITM2B, JMJD1C, BAZ2B, ZBTB35, ADSS2, FAS, JADE1, JDP2, CLIC4, NABP1, AMY2B, GALNT1,
ZMYM2, DEPDC1, TACSTD2, CAMK2N1, SLC44A1, ACSL4, SPESP1, FER, SMURF1, TENT4A, AC132217.2, GOLGA8B, REV1, RASEF, AKIRIN1, EYA4, MGA, LRRC7, COPS2, FAT3, NUP43, TRIP13, TOMM7, CSNK1G1, SPCS3,
CHD1, ADAM12, NUDT4, DNMT3A, WDR1, FEM1B, ZIC3, RBPJ, ZC3H6, IRF2BPL, FLNB, KCTD3, SERTAD2, FBXL3, KMT2A, JAKMIP2, ATP1B3, USP42, EEA1, CYP7B1, CDR2, ATXN1, PCDHA10, ZNF25, PRXL2C,
VEGFA, UBE2E2, ADAT2, CBX5, SCML2, LAMB1, SYN2, ZBTB38, GNG10, ACYP1, ERLIN1, SKIL, FGFR1OP2, SH3GLB1, FUT9, CREB3L2, SELENOF, PRDM1, ABI2, PRCC, TP53INP1, FBXO32, RHOU, VAPA, AVL9,
LMAN1, TMEM106B, RCBTB1, VPS13A, SDHB, DDHD1, KIF1B, AL049839.2, AGPAT3, FYB1, CELSR3, TAF15, PTPN12, AGFG1, PGAP1, AKIRIN2, RABGGTB, MYDGF, INO80C, LPCAT1, HELLS, RAB5IF, DENND5B, NPHP3-ACAD11, SERINC3,
SMC2, CELSR1, EDEM3, ZNF521, L2HGDH, IDI1, ACVR2B, PRRX1, ARID4B, ZNF460, FAM133B, PPA1, CREB1, CPEB4, CEMIP, MEF2A, ZNF26, POLA2, BCL2, CLPX, SNIP1, YY1, DAZL, MEX3C, QDPR,
BLTP3B, BRD10, SNRNP27, EPS8, TCERG1, WEE1, PHF2, POGLUT3, MAZ, GPR137B, RAB12, BMP2, GCNT2, GNAI2, AHCTF1, SLC25A16, COL5A2, STK25, APLN, HLA-DQA1, HERC2, CLINT1, ZFPM2, ZBTB18, TRIM2,
FBN2, HOXA1, CRAMP1, ZBTB4, FRK, LPIN2, SERP1, SFT2D1, BEND3, PIP4K2C, DIP2C, SLC10A7, ZNF292, YAP1, FAM91A1, CCNT2, USP33, RIT1, OTUD4, ECHDC1, SEC14L5, FOXN2, CPOX, RSL24D1, SCML1,
MED17, RAB6B, PTX3, DDX60L, TARS3, HIC2, KCNC4, METTL9, PIGY, RFFL, TMEM181, FBLN1, UBE3C, DAPK1, EIF4G2, ZFR, ZNF207, UFD1, PCDHA8, SREK1, ZNF652, FZD4, EXOC1, TGOLN2, RNF149,
ELOVL7, RAB14, ZFP36L1, ANO5, CTTNBP2NL, PBX1, FAM169A, RAB4A, WDR7, FAM111A, PCDHA5, RERE, HBS1L, RC3H1, ING1, DLX5, IL6ST, RAI14, PMAIP1, KHDRBS3, EIF3F, DPYSL2, SEC61A1, WDR36, SP3,
CRY1, PABIR2, NCKAP1, CXCL2, PURA, NCEH1, HS6ST2, MYBL1, G2E3, XIAP, EDIL3, FBXW11, NHLRC3, SRPK2, SMIM29, RAD54B, CCL2, MGAT4A, MICU3, KCNMB4, SLC25A32, ATAD2, RCOR3, IDH1, SPTSSB,
MTPN, ARPP21, LRRC58, GHITM, TMEM87B, ZEB1, CEP85L, ERO1B, H6PD, MRPL19, SKAP2, MBNL1, RIGI, TMEM43, FAM171B, ITGA2, VGLL3, STX12, DCAF6, S1PR1, RFX7, SENP3, ZSWIM6, ERH, RFXAP,
GRIA2, RC3H2, RIC8B, SPRED2, EAF1, UQCRFS1, ATG2B, NCK1, SEC62, COL4A5, POC1B-GALNT4, CTR9, CCDC91, PSMC6, NUAK1, PPIP5K2, TIMM17A, LUC7L3, PPP2R1B, SEC23B, GLI3, NEMP2, SERTM1, LSM8, METTL21A,
ZNF140, STK17B, KDM6A, MTCL1, GINS1, MIDEAS, FNIP2, CDC42, RELCH, TMEM237, YBX3, TOR1AIP1, BUB1, BLOC1S6, BRI3, VANGL1, KCNB1, N4BP1, PHC3, ATXN7, ZDHHC2, PDP2, TMEM41A, GOLM1, CUL5,
SUSD5, NUS1, VIP, ARL6IP6, LYSMD2, NEK7, ZNF451, CASP3, ZDHHC3, VAPB, IL1RAP, DTD2, EIF5B, SPARC, KIAA0232, ANKRD40, PPTC7, SLC5A3, SLC25A37, SRSF1, SLC9A8, TSR1, LRRC8B, LANCL1, HMMR,
COL6A3, CRLS1, TNRC6A, CCNG2, DBT, CCPG1, TCP11L2, GEMIN6, PRPF38B, UBE4A, LIN7C, MAP3K21, SPIN4, PTGFRN, KCNA1, PITPNM2, ATP6V1B2, SLC4A7, RCN2, PRKCI, PTPRB, GNA13, EPB41, SLC8A1, SCAMP1,
TFAM, UBE2E3, PKD2, ERCC6, FGFR1, ZRANB2, CD46, ALDH6A1, BRD1, PSPC1, SLC45A4, GLT1D1, VPS13C, GCLM, PTEN, MECP2, ITSN1, BTF3L4, PLEKHH2, CFDP1, CACNB4, PDS5B, DCAF17, YIPF5, ARMCX3,
ALCAM, NT5DC3, AFAP1, NFIA, DCTN4, PJA2, RNF141, TOP2A, VPS37A, SCOC, BTBD3, VCP, LRRC8D, CNTN1, ELOVL5, CD109, JPH3, APPBP2, FBXO33, SLC35F5, LUZP1, CHAMP1, TUSC3, DDAH1, DNAJC25-GNG10,
DSTYK, KLF11, TM4SF1, IFT80, CNNM1, ZBTB10, LNX2, GRSF1, RAI1, HAS2, DNAJB6, TBC1D20, CELF2, ARHGAP5, BACH1, EXOC5, SIRT1, BRWD1, RPL32, LRRC8A, TFPI, VCAN, ZNF148, AP3M1, FBXO34,
PCDHA13, CFL1, CHTF8, PHF20L1, IGF1R, ULK1, ANKFY1, MRPS27, KIF3A, MMP3, PRKAR1A, CCDC50, ARHGAP21, BICD2, ABHD13, ELOC, FBXO30, PDE8B, RNF214, FAM177A1, RAB2A, COQ8A, ZBED6, STEAP2, INTS6,
CNOT6L, CLIP4, ADGRL2, TGIF2, LMO3, CBL, PRLR, TXLNA, SACS, NMI, JPH1, UMAD1, MBNL2, GABRB2, ENC1, C5orf15, CEMIP2, NT5C3A, ARL1, NDFIP1, LMTK2, SLC1A5, CCAR1, ZNF136, PHLPP2,
FKBP1A, NIPAL1, TMEM170A, VCPKMT, SMIM13, ELOVL2, STRBP, ABL2, MRPL44, RAB5A, HNRNPD, GNAI1, PLXND1, CHGB, KATNBL1, STX7, SLC25A40, KDM1B, GRB10, SDC3, PAWR, RAPH1, POLR1B, COL5A1, NIN,
TBC1D15, CD48, TMF1, RDH10, GPBP1L1, FHIP1A, ICMT, IQGAP1, NR4A2, DAB2, DDX6, LONRF2, CD59, SERBP1, ETF1, CHKA, MAP3K2, BPNT2, LGALSL, FIGNL2, ESYT2, RPRD1A, OGT, ANP32E, ATP6V1A,
SFRP1, NCOA6, TGFBR1, UBR3, PCDHA6, AC091959.1, LARP1, C1GALT1, AL713999.1, EGLN1, PCDHA11, CAMK2D, ABTB2, PROSER1, PELI1, ATM, LCORL, LYPD6, OXR1, YTHDF3, MTUS1, AFF4, RREB1, STARD4, HMGN4,
ESYT1, HCFC2, HIPK2, ZNF772, STXBP4, TMT1A, HSPA13, TAF5, TGFBR2, KDM5B, RHOD, LIFR, ELL, FBXO21, SPPL2A, PANK3, RASAL2, MPDZ, EI24, CDH17, CHD2, HNRNPDL, KLHL5, RGMB, HSPA12A,
SH3GL1, HERC4, SIK3, IREB2, PTAR1, PNRC2, FBXW7, AHNAK, BCL9L, HIPK1, MPC1, CD164, MCM5, FAIM, ZBTB33, DYNC1LI2, BROX, POU2F1, SELENOI, PTK2, CHMP4B, NRARP, PRNP, PALM2AKAP2, JRKL,
CDC73, BHLHE40, MAPRE1, COPB1, PDIA3, YTHDF1, YWHAH, GABBR2, DNAJB4, SESTD1, TES, B3GNT2, ACBD3, PLPPR4, TMEM135, TRIM13, UBR5, WDFY1, CTTN, SLC16A6, GNB1, ADCY1, UBQLN2, CCDC92, RAC1,
SNAPC5, GTF2E1, MAGI1, TOMM70, TM2D3, TPP1, ICE2, CNNM2, CRY2, STK35, MARCHF1, ANKRD34B, MAPK8, DENND5A, STK17A, ZNF22, CDH11, SWAP70, RNF11, ANKRD28, NEFL, SPAG9, MAP4K5, VAMP3, CEP15,
CDC42SE2, KRTCAP2, NCBP3, COL16A1, TENT2, TRUB1, CDH10, CCT6A, RSL1D1, TSPAN14, KRT80, SUMO3, FCHO1, AEBP2, H3-3B, RPL37, FANCF, SOD2, TTN, SPIRE1, ITSN2, DAB2IP, ETNK1, UBE2W, TWF1,
SLC38A7, BPTF, CHCHD7, SCAF11, MIER3, USP48, EPC2, MTURN, ZNF664, PPP4R1, NCOA3, ADAM19, CCDC117, BEX2, STT3B, VPS36, SLC6A1, TMED10, DNAJC5, SLC25A12, USP45, AKAP17A, HINT3, ABCA1, CIPC,
OSBPL3, GNS, PAN3, RBM26, DUSP3, TPD52, TYW5, HOXA10, SLC39A14, EZH2, SGPP1, PPP1CB, NAP1L1, DDX18, ZNF106, CSRP3, IKZF5, COX15, PMPCB, GPAT3, DNAJC10, PDIK1L, DCPH1, CTDSPL, MAP4K4,
DDX21, ENDOD1, SYP, BIRC6, UBE2H, ARHGAP24, SEPTIN2, PHF6, CERS6, ADAM23, NAMPT, UBXN7, MAMDC2, TSPAN7, ZZZ3, RAB23, QSER1, VDAC1, IPPK, ACVR2A, ZDHHC21, UACA, BARD1, SLC39A10, TAX1BP1,
SECISBP2L, SLC7A11, ZNF507, TIMM10B, SBK1, ITPKB, TOP1, QKI, CNST, DIS3, HNRNPH3, GOLM2, USP46, ASH1L, UBE2K, SETD5, TEAD1, EP400, TMEM245, FYTTD1, TLE1, CNRIP1, NRF1, ARFIP1, MICOS10,
MSANTD3-TMEFF1, TMEM168, IST1, OCIAD1, PKIA, PAFAH1B2, ZBTB6, ADAMTS1, EEF1A1, NECAP1, ARL8B, HIRA, SGTB, RICTOR, PIAS2, PAK2, CANX, FUBP3, MIB1, FRRS1, GJC1, PRPS1, FGD6, CGN, TMED7,
USP7, INHBB, F11R, SP1, HMGA1, SPOPL, RAB27B, CYLD, CCDC80, GOPC, ARIH1, SQSTM1, DIP2A, EYA3, LSM11, RBM25, ZNF382, FKBP14, SYNJ1, SUGT1, TIMM21, NEK4, GAN, ILF3, PCDHA9,
STYK1, CPSF2, SKA2, GRPEL2, PLEKHA1, FHIP2A, PYGO1, LPP, ABCD3, ANK3, GNA14, KLHL20, FOS, PTGR3, SSH2, COPRS, ELL2, RPL15, CDH2, GUCY1B1, G3BP2, RAN, SESN2, CANT1, NAP1L5,
STAT5B, CARD8, IDS, SH3BGRL2, FNDC3A, GRAMD4, PCLAF, AC244197.3, RNF144B, SLC20A1, SERINC1, FBXO45, PCMTD1, LATS2, ZBTB24, KIF2C, ACVR1, FOXO3, TGFBI, CD2AP, SOX7, DSCC1, PLEKHB2, XRN1, PDHX,
TMEM14C, SRP54, LAMP2, ZER1, CTSL, MAB21L1, VPS26A, GNA12, CFAP97, ZDBF2, ZBTB21, ATRX, CILK1, TCEA1, ANXA7, PCDHA7, PLEKHA3, ZNF711, ZNF28, HOOK3, CEPT1, NAA30, ERLIN2, PPM1A, ZNF675,
ARHGEF10, HSPA5, SPARCL1, IARS2, SMC4, FAM204A, MCL1, TTPAL, POLR1F, CDC50B, HOMER1, ADAM22, SCRN1, BACH2, KIF23, ASF1B, LRP12, ITGB1, GRPEL1, RBMS1, SPTY2D1, C8orf33, LPAR1, RCAN2, AC073508.2,
GNAQ, EMC1, YEATS2, BMP4, RAD21, CLOCK, PCBP1, GUCD1, SAR1B, SLC35H1, CIT, ADD3, NEK2, JAM3, C11orf96, ATP1B1, RAD18, CSMD1, MAP9, RETREG1, FGD4, KLF3, C2CD5, KPNA6, RBPMS,
TBC1D2B, WASL, NRP1, PGGT1B, HECA, FLRT2, RBBP7, KIF5A, KCTD12, ACSL1, LIMS1, INSIG2, CTHRC1, FIGN, RBM14, AP2B1, LRRFIP1, NECTIN3, RNF152, APC, SUCLA2, ADAMTSL1, ARPP19, PLAG1, CDK1,
GATA6, PINX1, NHLRC2, WDR26, DNAJB14, AGO1, RAB22A, ATP5PF, CYB5B, PCDHA12, GABRA1, ZNF512B, HSPA4L, SNTB2, AP1G1, CASP2, PTP4A1, CPNE8, RAD51AP1, PHACTR2, SLC26A2, TNRC6C, RAB3C, AP1S2, PBX3,
UFL1, ID4, MFAP3L, C12orf76, CERS5, LUM, KBTBD11, YTHDF2, GLYR1, PDK1, YWHAE, MMP16, MEAK7, KLF6, TOR1AIP2, SGMS2, DNAJC6, FURIN, NUP58, RFC3, NUDT21, WASF1, CCDC93, PHYHIPL, ARNT2,
ZNF226, ATRN, MAD2L1, GGNBP2, ETV1, PDK4, MED13, MOBP, ALG10B, MAP1LC3B, TRIP12, KRAS, ELF1, PUDP, EMP1, FRY, NIPAL2, RNGTT, PTPN11, GXYLT1, GJA1, ITPRID2, AIF1L, PARD6B, DSE,
ARL6IP5, TACC2, ZNF462, E2F7, GATAD2B, PUM2, KPNA4, TRIP11, TOB2, DIDO1, SRFBP1, CDC37L1, CXCL5, DENND4A, ST8SIA3, CLCC1, SNX10, KLF5, PTPN3, MED12L, ZDHHC20, DNAJC13, HERPUD1, DUSP22, KPNA5,
CXCL10, AMD1, PTGES3, SLC39A8, ZNF281, PCDHA4, SEL1L, TRIM23, PRKAA1, PIK3C2A, DYNLRB1, NAA50, EREG, DUSP5, ZMAT3, NUCKS1, SNAPC3, ADAM10, FZD3, EP300, PPIG, TMEM167A, ARF3, MTARC1, NKIRAS1,
DNAJC12, PIM3, MAST3, ZCCHC14, HOXA5, ESF1, LARP4, CEP97, CCNG1, PRKCB, RBMS2, UBN2, BCL7A, MKNK2, APAF1, VAMP4, IRS2, SRGAP1, FAM43A, SSR1, CCNT1, RBM38, PDP1, HOOK1, TRERF1,
SNRNP40, KPNA1, PDE4B, NADK, CUL4B, CSE1L, TRIM71, HMGA2, PDCD6IP, ST3GAL5, ATL3, CTCF, ZC3H12C, ZFHX4, ANKRD1, TMEM203, USP31, KMT2D, TMEM50A, RNMT, CORO1C, STXBP3, FN1, SDAD1, ASXL1,
CHD7, MSL2, PAFAH1B1, MBTPS2, RAD23B, TMEM243, RFK, GOLGA7, TMEM65, HNRNPU, FXR1, SERPINB5, MYLIP, BASP1, PCDHA2, AUTS2, OPA1, SERPINA3, MAP3K20, EIF2AK2, HADHB, PTBP3, IQCJ-SCHIP1, PRDX5, GPR180,
PHIP, MBD2, DPYSL3, LEPROTL1, ACTR2, PER3, MTF2, RMND1, CCN1, ANO6, PCDHA1, TASOR, SLC9A6, OTUD1, MDFIC, THUMPD1, HIPK3, MTX2, CYB561, DHFR, LRP6, TRAK2, LMBRD1, PPP3CA, GNL3L,
MYH10, TBX18, SOCS3, LATS1, MTF1, NCKAP5, FGF1, SLC39A6, INTS2, GREM1, IGSF3, APOL6, GAR1, SNX2, CACNA2D1, TGIF1, MECOM, JMY, SLC19A2, COL4A1, LYRM2, NUCLEOLIN, CASP7, CCNJ, PIGM,
NOTCH2, GABPB1, TMEFF1, GMFB, CARNMT1, FAM107B, GFM1, ARID2, U2SURP, FBXO42, YWHAZ, SPIN1, SETD7, TLL1, SRSF5, SRSF10, ABRAXAS2, YTHDC1, WWTR1, TXNRD1, FAM81A, RSRC1, ZNF714, FAR1, TADA2B,
FHIP1B, ZNRF2, HIVEP2, ZMYND8, ASPH, RB1, MCMBP, MN1, CYRIB, TSLIG2, TRIB2, CA2, ATG5, CMTM6, NPNT, SLC12A2, SMIM7, TSG101, SLC20A2, ZFAND5, SOX9, PDIA6, NLRP1, ADO, PCDHAC2,
STX2, FOXQ1, SEC16A, ALKBH5, TAFA2, SELENOT, TNFSF11, ARHGAP11A, TM2D2, ISOC1, ZC3H11A, SLC6A6, MACROH2A1, ARID5B, SCHIP1, CNN3, SMARCE1, NUP50, CALU, CXXC1, CEP350, RNF34, PHF3, METAP2, EEIG1,
E2F8, ZXDB, PRRC2C, GMEB1, PTGS2, SH3YL1, PNMA2, ARFGAP3, NIF3L1, YOD1, PPIL4, TNPO1, FZD6, SRSF2, SOS1, VMP1, ESAM, ATP9A, CLASP1, PNISR, ABLIM1, SLC25A36, AL135905.2, TRIM4, KDELR3,
NIBAN1, CDS2, C1orf198, SEMA3C, ARHGAP12, FAM117B, NPAT, CSGALNACT2, CCDC88A, DENR, ALB, GTPBP2, COIL, BAG4, MIER1, PLSCR4, GET1, HPRT1, DPY19L1, TCEANC, AL592490.1, SOX4, FKBP4, ZNF644, RBIS,
PIKFYVE, STRN3, CADM2, AKAP5, DPP4, TRPC1, TTC3, RAPGEF2, EXOC8, PTCH1, ZNF639, UNC13C, UBR1, IPMK, ZNF320, PCDHAC1, ZNF326, CAMK2G, MAML1, ARF4, SHOC2, PDE7A, AL035461.3, GSKIP, ARL5A,
ABCA10, DAP, TRIM44, SLC1A2, ABHD17C, SF3B3, MTRR, PXN, ZYG11B, AC012213.5, SLC30A6, SREBF2, CDC42EP3, TET2, NAPB, RRM2, BTRC, PER2, GOLIM4, JAK1, SEPTIN11, AKT1, MED14, IGF2, SAMD8,
MEGF10, CCDC126, SYNCRIP, NBN, DMRTA2, COL1A2, CPSF6, PPP4R2, FASTKD1, SRSF7, GAPVD1, LRPPRC, AP3S1, DCAF11, ESCO2, VCPIP1, RIF1, RAB27A, ZFYVE16, YIPF4, DSTN, FOXA1, TSC22D1, DDI2, SNX30,
HELZ, AC055839.2, VMA21, RUBCN, ZBTB43, NCOA2, KCNK5, EIF2S3, CHMP2B, SOAT1, AGTPBP1, PSIP1, LAMC1, ARL5B, NF2, WAPL, TAPT1, PRDX6, RPL5, THAP12, RBM27, PGM2L1, RFX3, SLC35F1, CCDC144A,
CETN3, HNRNPH1, MALL, STAM, TXNL1, FLRT3, CDKN1B, PREX2, DDX3X, SCD5, MYSM1, HABP4, ACLY, CRYBG1, KRT222, YAF2, TMEM128, FAM120A, TMEM38B, SLC44A5, SMAP1, SRP19, TAOK1, C2CD2, PPP1R3C,
CPD, RABGAP1L, SENP2, TRIM65, DGCR8, FAM13B, AHR, UBL3, ARHGEF37, BMAL2, PAXBP1, BZW1, WDR17, SELENOP, SNX4, PREPL, GAS7, H2AZ2, AEN, GTF3C4, EMSY, ARFGEF2, TRANK1, NKX3-1, GLS,
PDS5A, UBE2G1, PLP1, SIK2, GNPDA1, UBE2V2, EIF3J, ATP6AP2, HIGD2A, EIF1B, ZIC5, TM9SF3, SLFN11, TIMP2, EXD2, PCDH9, PRKX, GEMIN7, TOMM20, AC126283.1, DMXL2, LIN54, TMA16, ACTR1A, SSR3,
POFUT1, REEP5, FBXO28, MZT1, TCF4, SEC24A, FCHSD2, PRKAA2, NRXN1, MRPS16, GPBP1, SAMTOR, ZNF518A, CCN2, SBF2, MYO5A, ERO1A, TANC2, PCDH20, SLC25A23, MPP7, PXDN, SLC25A44, CNOT11, PRKAR2B,
ING5, TMEM68, OSBPL1A, EWSR1, TPP2, HIF1AN, KLF9, CHCHD2, GTF2A1, HACE1, RTN4, NME6, RIOK1, SEC63, FAM168B, ANTXR1, MEX3B, LAMTOR3, RBL2, RBM47, SEC23A, C5orf24, UBA6, USP9X, RB1CC1,
CREBBP, ASB7, RAB18, FOXG1, BHMT2, SGK1, PEAK1, MED28, CDK6, CAPRIN1, TYW3, CLN8, CAST, KLHL28, MRS2, AC008575.1, ZSCAN29, USP6NL, SLITRK3, SNTB1, HYCC2, ATP11A, BAG3, STX6, MACIR,
TNKS, TLK1, ARPC2, LCOR, DLGAP1, TMEM123, GID4, FOXJ3, UNC80, EPG5, RRAGC, PTPN4, LRATD1, TENT5C, ATP11B, PHLDA1, HIF1A, METTL16, UHMK1, SLC11A2, KLHL7, TNFRSF11B, DCLK1, ERBIN, MRPS23,
ELMOD1, SMIM14, BCL6, MFSD12, PPP3R1, LYPLA1, CA12, B3GNT5, GABPA, OSBPL8, ZFAND3, HDAC7, AFTPH, RNF139, UGP2, TRA2B, RAP1B, RANBP6, DCUN1D1, PLEKHA5, DCP2, SLC31A1, DPY19L4, SIPA1L2, NR1D2,
DCTN5, IL1A, ZNF419, USP53, HSPB8, MID1, CD74, CS, TMEM170B, PPARA, BLTP3A, CNR1, AJUBA, ACTR6, ARL6IP1, KIDINS220, RCCD1, RNF6, ABCA5, SNX9, ANAPC16, VSNL1, ACER3, SLC38A1, NEGR1,
FAM217B, TMPO, PPHLN1, BDNF, IPO5, PPM1B, SNAI2, ROR2, ANKRD12, DENND3, FOXO1, GPX8, SRSF3, BMPR2, TOX, ZNF543, CCSER2, TRIO, B3GALNT2, FRMD8

microRNA: hsa-miR-543
